Organism: Homo sapiens
Source: Enrichr library Jensen COMPARTMENTS
Set type: proteins located in a subcellular compartment
Resource: http://compartments.jensenlab.org/

Genes (144):
SENP3, ARSD, EDAR, RBMX, KRT4, PRINS, GH2, PRY2, DMRT2, DNMT3L, TSPY4, SHOX, CDY1, ELP1, INSL3, TTTY1, PRKX, GATM, AMELY, BPY2, CDK11A, TBL1Y, DHRSX, SOX9, SYCP1,
HUWE1, PEG10, DPY19L2, TRAT1, DUX4L5, PRY, TWF1, FOXL2, XDH, SRY, BPY2B, DAZ3, SLX4, SLX1A, SLX1B, HIPK3, F13B, LCP2, UTY, PTPRC, SOX4, USP9Y, RNY1, HVCN1, PCDH11Y,
HSFY2, PTRH2, TFRC, UBA1, AMH, DDX3X, NR1I2, ENAM, BPY2C, SLC22A12, FSHB, SCFD1, DAZL, FHL1, KDM5C, GPR132, FGA, ADAMTS20, ERAS, KDM5D, SLC24A1, MT-CYB, GNRH1, EDDM3A, MC1R,
HLA-DQA1, HFE, COLEC12, QRSL1, ADIRF, VCY, ASMT, HGD, DNAH9, CDY1B, DUX4, KCNK6, CDY2B, AURKC, PRPF31, SNORD12C, H1-1, CDY2A, HSFY1, TOX, TSPY1, SOX5, DDX3Y, NPHP1, AR,
ACP1, SLC25A6, KLHDC2, ALAS2, HBZ, PDP1, TMSB4Y, TSPY10, KRTAP1-1, RPS19, AMELX, PRYP3, HLA-DPB1, ABI1, PIGY, POTED, DAZ1, HLA-DQA2, SARNP, COX10, ZFY, RPS4Y1, CLCN4, PTER, BOLL,
STS, CDYL, VAMP7, HLA-DRB5, TCTA, ZFX, IARS1, RBMY1A1, PRYP4, BGN, SPRY3, PLCXD1, DAZ4, POTEB, GHR, MCM6, EDDM3B, NLRC4, HGS

Set: GO:0000806
